GOBP_IMMATURE_T_CELL_PROLIFERATION
Mus musculus, MSigDB 2026.2.Mm, GO biological process

immature T cell proliferation

Exact source: GO:0033079

Members (17):
- Bmi1 (Bmi1 proto-oncogene, polycomb ring finger)
- Bmp4 (bone morphogenetic protein 4)
- Cd1d1 (CD1d1 antigen)
- Cd209a (CD209a antigen)
- Cd209c (CD209c antigen)
- Cd209e (CD209e antigen)
- Cdkn2a (cyclin dependent kinase inhibitor 2A)
- Erbb2 (erb-b2 receptor tyrosine kinase 2)
- Foxp3 (forkhead box P3)
- Gnrh1 (gonadotropin releasing hormone 1)
- Ihh (Indian hedgehog)
- Il1a (interleukin 1 alpha)
- Il1b (interleukin 1 beta)
- Ripk2 (receptor (TNFRSF)-interacting serine-threonine kinase 2)
- Shh (sonic hedgehog signaling molecule)
- Tmem131l (transmembrane 131 like)
- Wnt4 (WNT family member 4)
